UFM1 transferase activity
Arabidopsis thaliana, Gene Ontology annotations

Catalysis of the transfer of UFM1 from one protein to another via the reaction X-UFM1 + Y = Y-UFM1 + X, where both X-UFM1 and Y-UFM1 are covalent linkages.

Identifier: GO:0071568
Parent terms: is a ubiquitin-like protein transferase activity
Child terms with annotated genes: UFM1 conjugating enzyme activity (1); UFM1 ligase activity (1)
Aspect: molecular function
Evidence codes: IBA biological aspect of ancestor

Genes annotated directly (2):
- AT3G46220 (E3 UFM1-protein ligase-like protein): enables, IBA
- AT1G27530 (ubiquitin-fold modifier-conjugating enzyme): enables, IBA
